# Axl

Organism: Mus musculus
Source: miEAA, miRTarBase mature

microRNAs (9):
mmu-miR-149-5p, mmu-miR-1896, mmu-miR-1930-5p, mmu-miR-3064-5p, mmu-miR-3085-3p, mmu-miR-343, mmu-miR-3473c, mmu-miR-34b-5p, mmu-miR-760-3p
